Transcription factor: KDM5A (lysine demethylase 5A)
Species: Homo sapiens
Database: TransmiR v3, ChIP-seq

Level 1: binding at a predicted promoter (111):
hsa-mir-5692c-2, hsa-mir-425, hsa-mir-4440, hsa-mir-4745, hsa-mir-4775, hsa-mir-548ak, hsa-mir-93, hsa-mir-12122, hsa-mir-6842, hsa-mir-5004, hsa-mir-3124, hsa-mir-641, hsa-mir-26b, hsa-mir-4750, hsa-mir-6807, hsa-mir-339, hsa-mir-1233-2, hsa-mir-8076, hsa-mir-6764, hsa-mir-5689, hsa-mir-7112, hsa-mir-5194, hsa-mir-6721, hsa-mir-569, hsa-mir-6838,
hsa-mir-1182, hsa-mir-6831, hsa-mir-6736, hsa-mir-27b, hsa-mir-548ah, hsa-mir-1302-9, hsa-mir-1302-3, hsa-mir-4638, hsa-mir-644a, hsa-mir-1843, hsa-mir-12119, hsa-mir-4712, hsa-mir-5191, hsa-mir-4444-1, hsa-mir-6073, hsa-mir-5047, hsa-mir-3913-2, hsa-mir-4681, hsa-mir-4520-2, hsa-mir-548n, hsa-mir-3180-1, hsa-mir-3913-1, hsa-mir-3667, hsa-mir-6515, hsa-mir-5584,
hsa-mir-12127, hsa-mir-1306, hsa-mir-146b, hsa-mir-651, hsa-mir-1271, hsa-mir-4660, hsa-mir-6870, hsa-mir-6740, hsa-mir-4754, hsa-mir-10394, hsa-mir-4784, hsa-mir-4797, hsa-mir-4728, hsa-mir-6810, hsa-mir-106b, hsa-mir-3661, hsa-mir-4441, hsa-mir-6859-2, hsa-mir-1302-10, hsa-mir-1302-2, hsa-mir-3188, hsa-mir-3064, hsa-mir-1538, hsa-mir-548e, hsa-mir-4746,
hsa-mir-6081, hsa-mir-4787, hsa-mir-3184, hsa-mir-4757, hsa-mir-5703, hsa-mir-23b, hsa-mir-624, hsa-mir-12130, hsa-mir-6872, hsa-mir-4779, hsa-mir-190a, hsa-mir-6853, hsa-mir-24-1, hsa-mir-191, hsa-mir-1234, hsa-mir-4450, hsa-mir-3618, hsa-mir-25, hsa-mir-4678, hsa-mir-6796, hsa-mir-21, hsa-mir-10400, hsa-mir-12136, hsa-mir-6784, hsa-mir-2467,
hsa-mir-5787, hsa-mir-3928, hsa-mir-10a, hsa-mir-6778, hsa-mir-4781, hsa-mir-4503, hsa-mir-564, hsa-mir-6800, hsa-mir-10395, hsa-mir-6737, hsa-mir-4737

Level 2: binding at a promoter supported by high-throughput data (289):
hsa-let-7g hsa-mir-103a-2 hsa-mir-1180 hsa-mir-1181 hsa-mir-1200 hsa-mir-1226 hsa-mir-1227 hsa-mir-1228 hsa-mir-1231 hsa-mir-1236 hsa-mir-1238 hsa-mir-1254-1 hsa-mir-1255b-2 hsa-mir-1278 hsa-mir-128-1 hsa-mir-1285-1 hsa-mir-1288 hsa-mir-1289-1 hsa-mir-1291 hsa-mir-1292 hsa-mir-1302-11 hsa-mir-1307 hsa-mir-1322 hsa-mir-1343 hsa-mir-140
hsa-mir-148a hsa-mir-148b hsa-mir-1537 hsa-mir-15b hsa-mir-16-2 hsa-mir-1825 hsa-mir-186 hsa-mir-1909 hsa-mir-1914 hsa-mir-1976 hsa-mir-2278 hsa-mir-26a-2 hsa-mir-301a hsa-mir-3115 hsa-mir-3121 hsa-mir-3122 hsa-mir-3130-2 hsa-mir-3136 hsa-mir-3137 hsa-mir-3140 hsa-mir-3146 hsa-mir-3150a hsa-mir-3157 hsa-mir-3158-1 hsa-mir-3160-1
hsa-mir-3162 hsa-mir-3165 hsa-mir-3177 hsa-mir-3179-1 hsa-mir-3179-4 hsa-mir-3181 hsa-mir-3192 hsa-mir-32 hsa-mir-320a hsa-mir-320b-2 hsa-mir-324 hsa-mir-3607 hsa-mir-361 hsa-mir-3611 hsa-mir-3620 hsa-mir-3651 hsa-mir-3653 hsa-mir-3654 hsa-mir-3655 hsa-mir-3656 hsa-mir-3657 hsa-mir-3658 hsa-mir-3662 hsa-mir-3677 hsa-mir-3691
hsa-mir-378j hsa-mir-3909 hsa-mir-3912 hsa-mir-3940 hsa-mir-423 hsa-mir-4258 hsa-mir-4263 hsa-mir-4292 hsa-mir-4295 hsa-mir-4315-1 hsa-mir-4315-2 hsa-mir-4326 hsa-mir-4422 hsa-mir-4424 hsa-mir-4434 hsa-mir-4438 hsa-mir-4448 hsa-mir-4449 hsa-mir-4453 hsa-mir-4461 hsa-mir-4467 hsa-mir-4470 hsa-mir-4482 hsa-mir-4485 hsa-mir-4498
hsa-mir-4512 hsa-mir-4515 hsa-mir-4517 hsa-mir-4523 hsa-mir-4534 hsa-mir-454 hsa-mir-4642 hsa-mir-4644 hsa-mir-4646 hsa-mir-4647 hsa-mir-4653 hsa-mir-4655 hsa-mir-4657 hsa-mir-4658 hsa-mir-4663 hsa-mir-4667 hsa-mir-4677 hsa-mir-4685 hsa-mir-4691 hsa-mir-4706 hsa-mir-4720 hsa-mir-4721 hsa-mir-4723 hsa-mir-4727 hsa-mir-4730
hsa-mir-4738 hsa-mir-4744 hsa-mir-4748 hsa-mir-4749 hsa-mir-4751 hsa-mir-4761 hsa-mir-4762 hsa-mir-4765 hsa-mir-4766 hsa-mir-4771-2 hsa-mir-4777 hsa-mir-4782 hsa-mir-4786 hsa-mir-4795 hsa-mir-484 hsa-mir-499a hsa-mir-5000 hsa-mir-5001 hsa-mir-5006 hsa-mir-5009 hsa-mir-5089 hsa-mir-5090 hsa-mir-5091 hsa-mir-5094 hsa-mir-5187
hsa-mir-544b hsa-mir-548ar hsa-mir-548aw hsa-mir-548f-3 hsa-mir-548l hsa-mir-548o-2 hsa-mir-548u hsa-mir-550a-2 hsa-mir-553 hsa-mir-554 hsa-mir-555 hsa-mir-558 hsa-mir-5581 hsa-mir-5582 hsa-mir-5585 hsa-mir-5588 hsa-mir-562 hsa-mir-5697 hsa-mir-5706 hsa-mir-580 hsa-mir-588 hsa-mir-589 hsa-mir-590 hsa-mir-593 hsa-mir-597
hsa-mir-598 hsa-mir-6070 hsa-mir-6079 hsa-mir-611 hsa-mir-6125 hsa-mir-6133 hsa-mir-627 hsa-mir-632 hsa-mir-637 hsa-mir-638 hsa-mir-647 hsa-mir-6501 hsa-mir-6505 hsa-mir-6506 hsa-mir-6508 hsa-mir-6509 hsa-mir-6511a-1 hsa-mir-6512 hsa-mir-6514 hsa-mir-6516 hsa-mir-658 hsa-mir-659 hsa-mir-664a hsa-mir-671 hsa-mir-6719
hsa-mir-6727 hsa-mir-6733 hsa-mir-6734 hsa-mir-6735 hsa-mir-6739 hsa-mir-6741 hsa-mir-6742 hsa-mir-6747 hsa-mir-6751 hsa-mir-6752 hsa-mir-6755 hsa-mir-6758 hsa-mir-6759 hsa-mir-6766 hsa-mir-6767 hsa-mir-6768 hsa-mir-6770-1 hsa-mir-6776 hsa-mir-6780a hsa-mir-6780b hsa-mir-6781 hsa-mir-6783 hsa-mir-6785 hsa-mir-6786 hsa-mir-6789
hsa-mir-6790 hsa-mir-6793 hsa-mir-6797 hsa-mir-6798 hsa-mir-6799 hsa-mir-6806 hsa-mir-6808 hsa-mir-6812 hsa-mir-6816 hsa-mir-6820 hsa-mir-6822 hsa-mir-6825 hsa-mir-6826 hsa-mir-6833 hsa-mir-6834 hsa-mir-6836 hsa-mir-6837 hsa-mir-6839 hsa-mir-6840 hsa-mir-6844 hsa-mir-6847 hsa-mir-6849 hsa-mir-6851 hsa-mir-6852 hsa-mir-6854
hsa-mir-6855 hsa-mir-6856 hsa-mir-6859-1 hsa-mir-6859-3 hsa-mir-6861 hsa-mir-6862-1 hsa-mir-6862-2 hsa-mir-6864 hsa-mir-6865 hsa-mir-6866 hsa-mir-6868 hsa-mir-6869 hsa-mir-6873 hsa-mir-6877 hsa-mir-6878 hsa-mir-6884 hsa-mir-6885 hsa-mir-6889 hsa-mir-6890 hsa-mir-6893 hsa-mir-6894 hsa-mir-6895 hsa-mir-7106 hsa-mir-7109 hsa-mir-7113
hsa-mir-761 hsa-mir-762 hsa-mir-7703 hsa-mir-7851 hsa-mir-7974 hsa-mir-7976 hsa-mir-8075 hsa-mir-8077 hsa-mir-877 hsa-mir-933 hsa-mir-937 hsa-mir-939 hsa-mir-940 hsa-mir-943
